GO term: phosphorelay sensor kinase activity
Species: Arabidopsis thaliana
Database: Gene Ontology annotations
Description: Catalysis of the phosphorylation of a histidine residue in response to detection of an extracellular signal such as a chemical ligand or change in environment, to initiate a change in cell state or activity. The two-component sensor is a histidine kinase that autophosphorylates a histidine residue in its active site. The phosphate is then transferred to an aspartate residue in a downstream response regulator, to trigger a response.
Identifier: GO:0000155
Parent terms: is a protein histidine kinase activity; is a molecular sensor activity
Aspect: molecular function
Evidence codes: IBA biological aspect of ancestor; IEA electronic annotation

Genes annotated directly (1):
- PHYC (phytochrome C): enables, IBA

Genes annotated directly: enables, IEA (5):
- EIN4 (Signal transduction histidine kinase, hybrid-type, ethylene sensor)
- ERS1 (ethylene response sensor 1)
- ERS2 (ethylene response sensor 2)
- ETR1 (Signal transduction histidine kinase, hybrid-type, ethylene sensor)
- ETR2 (Signal transduction histidine kinase, hybrid-type, ethylene sensor)

Genes annotated directly: enables, IEA; IBA (10):
CKI1, HK1, HK2, HK3, HK5, PHYA, PHYB, PHYD, PHYE, WOL
